Curated Gene Ontology annotations of one organism
Evidence codes: EXP inferred from experiment

extracellular region (cellular component, GO:0005576)
- P01399 (Weak toxin CM-13b): located in, EXP PMID:1213685
- P01464 (Cytotoxin 5): located in, EXP PMID:838473
- P01454 (Cytotoxin 9): located in, EXP PMID:1017800
- P62390 (Cytotoxin 11): located in, EXP PMID:1278155
- P01460 (Cytotoxin 8): located in, EXP PMID:1017800
- P01453 (Cytotoxin 10): located in, EXP PMID:1017800
- P01465 (Cytotoxin 6): located in, EXP PMID:838473
- P01455 (Cytotoxin 1): located in, EXP PMID:4803830
- P01461 (Cytotoxin 4): located in, EXP PMID:1278155
- P01459 (Cytotoxin 3): located in, EXP PMID:1278155
- P25677 (Weak toxin CM-3): located in, EXP PMID:852822
- P01466 (Cytotoxin 7): located in, EXP PMID:838473
- P68417 (Short neurotoxin 1): located in, EXP PMID:4308169
- P01462 (Cytotoxin 2): located in, EXP PMID:1213684
- P25678 (Weak toxin CM-2a): located in, EXP PMID:852822

Organism: Naja annulifera
